Cell type: ST Hematopoietic stem cell(ST-HSC), Bone
Species: Mus musculus
Database: CellMarker 2.0
Papers: HSPCs display within-family homogeneity in differentiation and proliferation despite population heterogeneity. eLife 2021 (PMID 34002698)
Tissue: Bone
Condition: normal

Marker genes (2):
- Ly6a (lymphocyte antigen 6 family member A): reported as Sca-1; experiment (PMID 34002698)
- Kit (Kit proto-oncogene receptor tyrosine kinase): experiment (PMID 34002698)
